Disease: diabetic encephalopathy
Species: Xenopus laevis
Database: Alliance of Genome Resources disease annotations
Description: A brain disease that is characterized by functional impairment of cognition, cerebral signal conduction, neurotransmission and synaptic plasticity, and underlying structural pathology associated with diabetes.
Identifier: DOID:0050850
Synonyms: diabetic encephalopathies
Parent terms: is a Diabetes Complications; is a brain disease
Evidence codes: IEA electronic annotation

Associated genes (2):
- ide.S (insulin degrading enzyme S homeolog): marker via orthology, IEA based on IDE (Hsa)
- ide.L (insulin degrading enzyme L homeolog): marker via orthology, IEA based on IDE (Hsa)
